# Bardet-Biedl syndrome 13

Organism: Danio rerio
Source: Alliance of Genome Resources disease annotations
Evidence codes: IEA electronic annotation

A Bardet-Biedl syndrome that has material basis in compound heterozygous mutation in the MKS1 gene on chromosome 17q22.

Associated genes (1):
- mks1 (MKS transition zone complex subunit 1): implicated via orthology, IEA based on MKS1 (Hsa)

Identifier: DOID:0110135
Synonyms: BBS13
Parent terms: is a Bardet-Biedl syndrome
